Organism: Bos taurus
Source: Gene Ontology annotations
Aspect: molecular function
Evidence codes: IEA electronic annotation

Genes annotated directly (1):
- WRN (WRN RecQ like helicase): enables, IEA

GO term: 3'-flap-structured DNA binding
Binding to a 3'-flap structure in DNA. A DNA flap structure is one in which a single-stranded 3'-end of DNA or RNA protrudes from a double-stranded DNA molecule.
Identifier: GO:0070337
Parent terms: is a flap-structured DNA binding
